# ZNF121 (zinc finger protein 121)

Organism: Homo sapiens
Source: ChEA3 tissue library, muscle
Content: genes co-expressed with the factor in samples of this tissue

Co-expressed genes (300):
TOR1AIP2, INTS6, SENP5, PLEKHA3, MRPL42, GDAP2, AGO3, ZNF426, AFG2A, QTRT2, ZNF557, PIK3C3, KIAA0825, USP8, USP37, TYW5, AC000367.1, LINS1, ZNF451, FLVCR1, EXOSC6, SCLT1, CEP295, ZNF562, SMAD2,
CRLF3, ANKRD36B, SHPRH, PTPN2, BDP1, ANGEL2, ZNF529, ZBTB37, RP11-453N18.1, MGA, TIGD1, ANKRD36, MCM9, CCDC66, ZNF660, GK5, PUS7L, ZNF675, AP3B2, MDM4, CCDC144BP, ZNF81, NOL9, ZNF814, NAPG,
TMEM33, FER, EIF4E, ZNF26, POFUT3, METTL8, CEP97, ZNF264, POC1B, LHFPL5, CNOT2, ACSBG1, ZNF766, ERCC6L2, ZNF8, THADA, RP11-484L7.2, ZNF780A, KRABD5, TSPAN19, NPAT, ZNF37A, ALMS1, ANKLE1, FBXL20,
MTHFD2L, ZFP14, PDE12, RUFY2, LRIG2, TBC1D31, MPHOSPH9, ZNF850, AVL9, RP11-9J18.1, DDX52, ATP6V0A2, ATAD2B, ZNF347, RO60, TEX10, KATNAL2, VPS13B, CFL1P1, ZNF430, ATR, HYCC2, CPLANE1, POU5F2, BAZ2B,
ZC3H14, GCSAML, CCDC171, FBXL2, ALPK1, TMC2, SFXN2, RP11-646I6.3, IRAK1BP1, PAPOLG, GAPVD1, ZNF200, ZNF891, ZNF829, RRP8, RBM28, ZFP82, ZNF382, KIN, ZNF480, MMS22L, CENPC, MAP3K13, HELB, ZNF101,
DDHD1, SERPINA10, DNAI4, RP11-386I23.1, FMO5, ZNF527, RNFT2, FAM151B, PRDM5, DGKE, ADGRE2, ZNF484, ZBTB35, ZNF470, ZNF812P, GVQW1, LIN7C, CEP57L1, TRDMT1, FBXO22, TEX35, TMEM154, ZNF493, ADAM32, SHOC1,
ZNF225, ZNF440, REL, TET2, LCORL, ZNF506, FNTA, PCNX4, MTAP, ATM, ZNF284, MED17, SLC35A3, CEP43, ANKRD36C, ZNF141, ERVFRD-1, ZNF621, ZNF611, ZRANB3, GLB1L3, SLC38A6, GOLGA2P5, ZNF587B, MAGI2,
ZNF765, ZNF431, ZNF234, ZNF124, GPALPP1, ORC2, ZNF791, ARID4B, AC092881.1, ZNG1A, CEP152, RP11-99A14.1, HACE1, ZBP1, ZNF460, S100PBP, SCAI, RANBP17, DNAH14, PGBD2, TTC34, ALG11, ZNF667, TMEM161B, CD160,
RP11-124L9.2, PDE6A, ZNF44, TTC39B, CHD1, PPIP5K2, CA5B, MBD5, NOPCHAP1, ZNF490, EFCAB13, ZNF546, CASP8, LRRC57, TRPM7, ZNF773, IGSF6, ZNF587, CLEC4E, TRPM3, SSBP2, ZNF37BP, ERVW-1, ZNF571, PGGT1B,
HYKK, ZNF626, RP11-15J10.8, LCOR, GOLGA2P11, PARP8, FCRL1, RAD51B, TRABD2A, CNTLN, ZNF224, NUFIP2, ZNF736, TBCK, PHC3, LCLAT1, DGKH, ATXN3, TRNT1, CEP162, EFCAB11, NPAP1, TRAPPC2, SLC30A4, CLN5,
IFNW1, CHP2, MAPKAPK5, INIP, DNAL1, C12orf76, RSBN1L, GTPBP10, MTO1, EFCAB5, RLIM, EFHC1, BRAF, GPR83, TPRXL, STXBP4, CPSF2, ZFP30, BRWD1, RANBP2, OTULIN, HLA-L, ZNF292, RP11-1264N5.1, SANBR,
ZNF548, TPH2, ZNF674, DLEU1, AHI1, FBXO15, SHLD2P2, GPR37L1, SPATA6L, ZNF43, SSTR2, SNX29P2, RSPRY1, PAXIP1, PHIP, IKZF3, ZNF483, ESCO1, PHACTR3, PPHLN1, SBNO1, RP11-111M22.2, CFLAR, ZNF583, ZNF544
